GPNMB (Homo sapiens): relations recorded in curated interaction databases

GPNMB interacts with ATP1A1 (BioGRID) [PMID 27836549]; ATP1A3 (BioGRID) [PMID 27836549]; C17orf75 (BioGRID) [PMID 33961781]; CAPZA2 (BioGRID) [PMID 33961781]; CIT (BioGRID) [PMID 31586073]; EGFR (IntAct/DIP/BioGRID) [PMID 26751287]; FBXL4 (IntAct/BioGRID) [PMID 28514442, 33961781]; HSPA8 (BioGRID) [PMID 32687490]; IL31RA (IntAct/BioGRID) [PMID 28514442, 33961781]; ITSN2 (BioGRID) [PMID 22558309]; KIF20A (BioGRID) [PMID 31586073]; LINC01139 (BioGRID) [PMID 26751287]; NHLRC2 (BioGRID) [PMID 30397336]; PTK6 (IntAct/DIP) [PMID 26751287]; SMAD4 (BIND/IntAct/BioGRID/HPRD) [PMID 15231748]; TFEB (IntAct/BioGRID) [PMID 28514442].